response to vitamin D
Rattus norvegicus, Gene Ontology annotations

Any process that results in a change in state or activity of a cell or an organism (in terms of movement, secretion, enzyme production, gene expression, etc.) as a result of a vitamin D stimulus.

Identifier: GO:0033280
Synonyms: response to calciferol
Parent terms: is a response to vitamin; is a response to lipid; is a response to oxygen-containing compound
Child terms with annotated genes: cellular response to vitamin D (33)
Aspect: biological process
Evidence codes: IBA biological aspect of ancestor; IDA direct assay; IEA electronic annotation; IEP expression pattern; ISO sequence orthology

Genes annotated directly (31):
- Abcb1a (ATP binding cassette subfamily B member 1A): involved in, IEP PMID:20013813
- Bmp7 (bone morphogenetic protein 7): involved in, IEP PMID:17554252
- Cd4 (Cd4 molecule): involved in, IEP PMID:8759780
- Crym (crystallin, mu): involved in, IEP PMID:2809492
- Cxcl10 (C-X-C motif chemokine ligand 10): involved in, IEP PMID:15637289
- Cyp24a1 (cytochrome P450, family 24, subfamily a, polypeptide 1): involved in, IBA; IEA; ISO
- Cyp27b1 (cytochrome P450, family 27, subfamily b, polypeptide 1): involved in, IDA PMID:3000565; IBA; ISO
- Erbb2 (erb-b2 receptor tyrosine kinase 2): involved in, IEP PMID:27209698
- Erbb4 (erb-b2 receptor tyrosine kinase 4): involved in, IEP PMID:27209698
- Ggcx (gamma-glutamyl carboxylase): involved in, IEP PMID:3840747
- Il1b (interleukin 1 beta): involved in, IEP PMID:17621647
- Insr (insulin receptor): involved in, IEP PMID:18638371
- Kl (Klotho): involved in, IEP PMID:20631679
- Lrp2 (LDL receptor related protein 2): involved in, IEP PMID:9541123
- Nrg1 (neuregulin 1): involved in, IEP PMID:27209698
- Phex (phosphate regulating endopeptidase X-linked): involved in, IEP PMID:14693675
- Pla2g4a (phospholipase A2 group 4A): involved in, IEP PMID:15225789
- Prkcb (protein kinase C, beta): involved in, IEP PMID:10206343
- Ptgs2 (prostaglandin-endoperoxide synthase 2): involved in, IEP PMID:18348265
- Pth (parathyroid hormone): involved in, IEP PMID:22926202
- Rxra (retinoid X receptor alpha): involved in, IEP PMID:12048211
- Slc22a4 (solute carrier family 22 member 4): involved in, IEP PMID:35291466
- Slc8a2 (solute carrier family 8 member A2): involved in, IEP PMID:20113508
- Stc1 (stanniocalcin 1): involved in, IEP PMID:11702003
- Stc2 (stanniocalcin 2): involved in, IEP PMID:10508929
- Tgfb1 (transforming growth factor, beta 1): involved in, IEP PMID:11956143; IEP PMID:24613393
- Tgfb2 (transforming growth factor, beta 2): involved in, IEP PMID:11956143
- Tpcn2 (two pore segment channel 2): involved in, IEP PMID:20197420
- Trim25 (tripartite motif-containing 25): involved in, IEP PMID:10425199
- Tyr (tyrosinase): involved in, IEP PMID:6175546
- Vim (vimentin): involved in, IEP PMID:18687349

Genes annotated directly: involved in, IEA; ISO (4):
Alpl, Bglap, Cdkn2d, Spp1

Further genes annotated to more specific terms (29):
- Adamts1 (ADAM metallopeptidase with thrombospondin type 1 motif, 1)
- Atp2b1 (ATPase plasma membrane Ca2+ transporting 1)
- Casr (calcium-sensing receptor)
- Cdon (cell adhesion associated, oncogene regulated)
- Fes (FES proto-oncogene, tyrosine kinase)
- Fgf23 (fibroblast growth factor 23)
- Fzd1 (frizzled class receptor 1)
- Fzd2 (frizzled class receptor 2)
- Fzd7 (frizzled class receptor 7)
- Gdap1 (ganglioside-induced differentiation-associated-protein 1)
- Gprin3 (GPRIN family member 3)
- Il15 (interleukin 15)
- Itgb1 (integrin subunit beta 1)
- Kdm6a (lysine demethylase 6A)
- Ltbp1 (latent transforming growth factor beta binding protein 1)
- Mir125b1 (microRNA 125b-1)
- Mir125b2 (microRNA 125b-2)
- Mmp1 (matrix metallopeptidase 1)
- Ncoa3 (nuclear receptor coactivator 3)
- Nos2 (nitric oxide synthase 2)
- Pdia3 (protein disulfide isomerase family A, member 3)
- Penk (proenkephalin)
- Pim1 (Pim-1 proto-oncogene, serine/threonine kinase)
- Ptn (pleiotrophin)
- Sfrp1 (secreted frizzled-related protein 1)
- Sult2a1 (sulfotransferase family 2A member 1)
- Tnc (tenascin C)
- Trem1 (triggering receptor expressed on myeloid cells 1)
- Vdr (vitamin D receptor)
